Organism: Homo sapiens
Source: Harmonizome dataset CTD Gene-Disease Associations
Set type: disease
Association: gene-disease associations by manual literature curation
Measurement: association by literature curation

Genes (381):
HLA-DRB1 BCL6 BCL2 CYP2E1 CBS PRF1 IFNA2 TYMS FPGS CSF3 CSF2 RAD54L BHMT SHMT1 TFRC MTHFR CASP10 EPHX1 CASP3 MYC ABCB1 CAT TNF GSTM1 TP53
BAX CYP3A4 BCL2L1 IL4 CASP8 IL6 CASP9 CDKN1A JUN TOP2A TGFB1 FOS MDM2 ABCC1 ABCG2 IFNG GSTP1 EGR1 NR1I2 FAS TNFAIP3 F2 ABCC2 VEGFA BIRC3
BIRC5 CDK2 IL1B NOS2 SOD2 RRM2 PRC1 BMP4 GADD45A MGMT S100A9 H2AX ATF3 CYP1A2 ALB FASLG CD38 S100A8 CYP1A1 XIAP CCL2 AR ACHE HMOX1 BIRC2
TFAP2A CYP3A5 CTNNB1 IGFBP3 RELA UBE2C GPX3 TNFRSF1A IL2 CYP1B1 MAPK3 VDR CYP2B6 MPO MAPK1 ERBB2 PTEN MAPK14 IL1R1 PARP1 CCNB1 COL1A1 PRNP VIM CLU
HSPA2 CXCL8 BCHE IL10 MCL1 MMP3 CEBPB CALR CDK1 COL1A2 TNFRSF10B RAD51 DCN S100P APEX1 GSK3B HSPB1 NFAT5 UNG TFPI POR HSPD1 CCND1 FANCG TGFB2
NAMPT DOK4 CDKN2A SGK1 NFKBIA TYMP CXCR4 ESR1 ALAS1 VCAM1 FKBP5 CTSL BTG2 RELB TP53I3 DDIT4 SPARC AKT1 GFRA1 RAMP1 PCNA GCLC ALDH1A1 ERBB3 SERPINE1
PTGS2 ODC1 DUSP1 IFIT2 BCL2A1 CYP19A1 MELK IL1A IL13 TNFSF10 GSTA1 ANXA2 APOB NPPB GADD45B CCNG1 SERPINB2 CCNA2 CCNG2 CDKN1B GAMT TFPI2 GHR DNMT1 SRXN1
NR3C1 MFGE8 CCNB2 GPR137B FSHB BTG1 CHEK2 MKI67 FOXO1 BRCA1 BAK1 EGFR NRP1 RB1 PKP2 BSCL2 EGR3 AURKA F3 EEF2 PELI1 H4C3 DUSP4 E2F1 MBP
NFE2L2 HMGB1 TMEM107 ATM KLF2 CTH RIPK2 ESR2 COL18A1 PDZK1IP1 FDFT1 DHRS2 FANCI NEDD9 NDUFS1 STAR KRT80 DUSP2 CFB LMNB1 STOM SPP1 CENPF PRKCD CP
EDN1 SRGN CASP1 XRCC1 MINPP1 BUB3 IGF1 OGG1 CD8A CASP6 STMN1 INPP4B DDIT3 CDC20 SESN2 RARA THBS1 PPARA RYR2 NUSAP1 SMC2 MTOR ABCA1 TERT GCLM
SLC7A11 HSPA5 FABP3 ATP1B1 NOS3 SEC14L1 BUB1B P2RX7 TFF3 IL12B TXNIP VLDLR KIF20A CTNND2 SRI CDKN3 ATP1A1 MMP1 ABCD3 BDKRB1 EDNRB IL1RN ACADL CYCS CYP11A1
PDE4B SMAD2 BDNF IL5 MVP DUSP10 BECN1 BAD G6PD ERCC1 TSC22D3 TACC3 CD47 TLR4 GJA1 SERPINE2 RFC3 CITED2 ITPR1 HIF1A EIF5A COL6A3 LIFR STAT3 NFIB
MACF1 IKBKE HSPE1 MAP1LC3B NFKB1 BIK COX6B1 CENPU CYP3A7 INHBA CYB5A AURKB DNAJB1 GPT NQO1 PPARG VCAN PRKD1 TAP1 LTBR ASPM SOD1 CDH1 AVP KPNA2
PPP1CB CXCL12 IGFBP5 LHB CXCL10 G6PC1 GBP1 IL17RB CCNF SESN1 PBK PPARD IFIT1 HMMR RBBP8 ACTA2 TEX30 DONSON CCL20 CASP2 BID GPSM2 CA12 CD4 RUNX3
PTGS1 CEBPD FBXO32 MAPK9 EGF S100A10 ASS1 MT1A HERPUD1 PRL DBF4 ERBB4 GLUL PTGER4 IFNB1 NR1I3 TIMP3 RBM17 IFNGR2 CDA TNFRSF11B SLC22A7 CD68 SERINC3 SKP2
TRIM2 GPR37L1 GATA3 GSTT1 GSTA3 SCD

Gene list: Lymphoma, Non-Hodgkin
Link: http://ctdbase.org/detail.go?type=disease&acc=MESH:D008228
